Organism: Homo sapiens
Source: ChEA3, Enrichr query co-occurrence library
Content: the 300 genes that most often appear with the factor in gene lists submitted for enrichment analysis

Co-occurring genes (296):
IRX5, IRX3, SLC6A2, PTP4A3, DLEC1, EBF1, OSER1, LPAR1, PLPPR3, CACNA1A, FOS, SHISA2, FADS1, TINAGL1, NRN1, LPL, PXDN, LRIG1, PITX2, IRX1, HHAT, EBF3, SOX9, GFRA1, BMP2,
CXCL10, LGALS12, IGFBP3, EBF2, PPARG, KIT, NTRK2, EDNRB, CYP1B1, MAF, HOOK2, NMNAT2, TMEM163, CYP26B1, EPAS1, EGR1, PPARGC1A, LGALSL, DDR2, TBX3, COL14A1, LHX2, MSX1, TFAP2A, FGFR1,
KLF4, PCDHB16, EN1, LHFPL3, SIX2, RGMA, ID4, SMIM29, ANK1, FMO4, EYA2, SOX11, KCNMA1, LMX1B, SLIT1, TFAP2C, NPTX2, SFRP2, KLF15, RYR2, TBX15, EPHB1, TMTC1, SMOC2, CHD6,
CXCL12, SFRP1, MME, NR2F2, PLXNC1, PRRX1, BMP7, FZD9, CLSTN2, IRX2, GATA3, PDZRN3, ADCY1, EPHA4, WNT11, TAFA5, PROX1, HOOK1, ADGRL3, CDKN1A, GBX2, ALDH1A2, ZBTB16, ALX4, COMP,
PDE10A, NR4A2, LOXL2, TBX18, GPC3, KIF26B, RELN, PRDM16, PCDHGA5, MMP2, SYNM, STC2, TWIST1, MAFB, GPX3, COL5A1, ISM1, PPP1R1B, FRZB, PAX7, RUNX3, INHBB, CAMK2N1, SLIT2, CDH13,
SOX2, RORA, DPYSL2, MRTFA, GPRC5B, CIDEA, TNS1, AURKB, IRX4, IRS2, SALL1, POU3F1, NTRK3, FOXA1, DLK1, DDX11, RUNX1, ATF3, CPA4, SOX6, CACNA2D2, DACH1, PCDH9, ENPP2, NFIB,
MELTF, PCDH7, FST, CDH23, WIF1, MEIS1, FOXC1, FAM107A, POU4F1, APCDD1, EN2, POLR2D, GAD1, FOXD3, NCAM1, OSR2, TGFB2, GALNTL6, PKNOX2, ADRA1D, TFAP2B, TMEM132C, IRF8, CSTB, MSX2,
CXCL14, G0S2, CCN1, DPYSL4, CCND1, NTM, NTN1, GATA6, CDH19, RXRG, PARM1, FLT1, BHLHE40, EGFLAM, HOXC10, NCOA3, NPPC, SVEP1, PDK4, TSHZ3, EFNB2, CADM1, EGR3, GPNMB, TWIST2,
ATP1A2, PTGER3, TRPM2, PPP1R1A, MECOM, LEF1, SCUBE2, CSMD1, CDH11, ZFHX3, HEY2, C1QTNF1, BCL11B, GMPR, FOXQ1, EFNA5, PGM5, NGFR, SUSD4, PCSK2, BDNF, PTGIS, CNTFR, SMOC1, DPF3,
NR2F1, VCAN, GRID1, PCDH8, NPRL3, FBN2, DGAT2, MMRN2, HEY1, PDGFRA, FOSB, EYA4, DAAM2, MAPK4, GDF15, INSM1, DAB1, RET, COCH, ADRA2A, PLXNA4, DNER, ESRRG, OLFM1, MEIS2,
CADPS2, ARHGAP20, COL23A1, OTX2, CACNA1E, CDH4, NTNG2, SLC9A2, NGEF, LYPD1, COL11A1, SHOX2, SEMA3D, CRMP1, ALDH1L1, NPTX1, RBFOX1, GAL, COL25A1, LMX1A, DOK5, FSTL4, RTN1, THBS4, EPHB3,
SYN2, CPAMD8, ADAMTS15, SAMD5, TIMP3, PRDM6, ONECUT2, CXCR4, DES, DPP4, POU3F2, MN1, NXPH1, NDRG4, DCN, COL1A1, IRF4, GATA4, COL2A1, TRIL, CACNA1B

Transcription factor: IRX6 (iroquois homeobox 6)
